# CRX (cone-rod homeobox)

Organism: Homo sapiens
Source: ChEA3 tissue library, hematopoietic
Content: genes co-expressed with the factor in samples of this tissue

Co-expressed genes (300):
RP11-480G3.1 CTD-2509G16.3 OR5B17 RP11-420K14.9 RP11-126F18.2 TRAV1-2 RPL6P9 OBSCN RP11-651K21.1 RP11-226P1.1 RP11-114M5.3 OR13C9 RP11-410C4.1 TNFRSF9 RP11-93L14.1 MXRA5Y TMC1 RP11-292K15.2 RPL17P45 OR4G4P GRIK2 LSM3P2 ATG4D DHH GPR157
HSD3BP1 GAS2L3 RP11-10O17.1 FCHO1 SLC9A4 MED15P6 KRT32 NF1P11 RFX6 ZC3H11D MOGAT2 SEC14L6 MAP3K13 SOWAHA IRAK1BP1 RASGRP4 GTF2IRD2B RP11-807E13.2 CYP4Z2P RP11-175I17.6 SLC1A6 RP11-1348G14.1 QTRT1 TATDN3 PLCD3
SLC24A2 WFDC1 CA5A LRRC37A5P TTC1 MAP3K14 TIRAP DNAJC24 NANOG GPX2 AC008072.1 TLCD2 SSTR2 EPN2 CCDC125 MIGA1 SH2D3A PCDHA10 TSPAN10 ADAMTS4 AC111200.2 ATG10 OR9M1P GTF2IRD2 TACC2
WWP1P1 STARD10 ARHGEF33 RASSF6 HCAR1 DACT3 RIMS2 FITM2 HAMP BNIP3P9 PDE4C LIPG PLPP2 CHST6 MOGAT3 OR8I2 EML1 ABCA2 ZNF843 PNPLA3 RP11-217O12.1 ZNF674 NPFFR1 PRR19 ARHGEF12
CTC-281F24.3 GGT6 SLC28A2 HAP1 AC073065.3 TSLIG3C KCTD19 C2orf92 PRKN P3H4 PDE6A CTB-47B11.1 GLB1L3 BCL2L15 DRAXIN MOBP RGPD4 FAM124A TSKU CFAP74 RBM22P2 GEMIN6 EID2B SCN3B ZNF554
MS4A10 SKA1 FGF13 IYD SAG SLC29A4 AP006285.1 AP006285.2 KB-1980E6.2 ZNF382 RGS9 RP11-124D2.7 MYH7B RP11-307A17.2 RP1L1 AC092933.4 RP11-286N22.8 NPHP1 BICDL1 HMGB1P39 GHR SLC51A SCN11A MUC21 KLRD1
RP11-111M22.2 FBXO27 C5AR2 PCDHB1 RP11-169L17.3 ARPIN AP4S1 RP11-153I24.5 CATSPERG CACNA1A PLA2G4C KCNJ5 C3orf70 RP11-1016B18.1 GALR1 ZNF599 FLT3LG GRHL2 PLXDC1 NR5A2 HES2 CCL16 MYO15A SLITRK2 IGHVII-30-43
ZBTB8B DOCK8-AS1 AARD DENND2A USHBP1 NEUROD2 AC005281.1 ZNF483 AL365202.1 RP11-548K23.11 REXO1L1P SYNPO2L YWHAQP5 CPT1C KRT19P2 SULT2A1 DMWD CTRC SLC52A1 SLC16A10 RNF207 OPA3 CHST5 PDLIM3 STMND1
TNNT2 CCR4 WTIP WNT9B RP1-34L19.1 MCF2L2 AC016712.1 TINAGL1 GJC1 FER1L4 AS3MT MARVELD3 ZNF774 ADGRF1 ZFP14 CFAP221 TMEM134 STPG1 ABI2 AC006509.7 PIGR DENND2C RPP14 NOS1 TYRO3
ADAM29 ZBTB8A PLP1 RP11-586D19.1 MANSC1 MTND1P27 ONECUT3 CTB-147N14.7 ANKS1B AC009947.2 P2RX5-TAX1BP3 LRRD1 WDR31 RP5-1193P9.2 IGHVII-62-1 RP11-529J17.5 RP11-17E15.1 FXYD6P3 RP11-627K11.5 AC005042.1 AC006499.9 AC007322.5 AC008622.1 AC008641.1 AC011380.1
AC012363.1 AC016734.1 AC018902.1 AC022210.1 AC026449.1 AC055866.1 AC069499.1 AC073130.2 AC091304.1 AC098784.1 AC104581.1 AC105009.1 AC126407.1 AL049872.1 AL138751.1 AL158839.1 AL356135.1 AP001888.1 CR759815.1 CR847794.1 CT476828.15 CT476828.7 CT476828.8 CTD-2031P19.4 GU182354.5
GU182358.3 HCG19P IGHD1-1 IGHD1-14 IGHD1-20 IGHD1-26 IGHD1-7 IGHD1OR15-1A IGHD1OR15-1B IGHD2-21 IGHD4-11 IGHD4-17 IGHD4-23 IGHD4-4 IGHD4OR15-4A IGHD4OR15-4B IGHD5-12 IGHD5-18 IGHD5-24 IGHD5-5 IGHD5OR15-5A IGHD5OR15-5B IGHD6-13 IGHD6-19 IGHD6-25
